# AH/BAR family Rho GTPase activating proteins

Organism: Homo sapiens
Source: HGNC gene groups

Members (14):
- ARHGAP10 (Rho GTPase activating protein 10)
- ARHGAP17 (Rho GTPase activating protein 17)
- ARHGAP26 (Rho GTPase activating protein 26)
- ARHGAP29 (Rho GTPase activating protein 29)
- ARHGAP4 (Rho GTPase activating protein 4)
- ARHGAP42 (Rho GTPase activating protein 42)
- ARHGAP44 (Rho GTPase activating protein 44)
- ARHGAP45 (Rho GTPase activating protein 45)
- GMIP (GEM interacting protein)
- OPHN1 (oligophrenin 1)
- SH3BP1 (SH3 domain binding protein 1)
- SRGAP1 (SLIT-ROBO Rho GTPase activating protein 1)
- SRGAP2 (SLIT-ROBO Rho GTPase activating protein 2)
- SRGAP3 (SLIT-ROBO Rho GTPase activating protein 3)

Identifier: HGNC group 1923
Parent terms: subgroup of Rho GTPase activating proteins (ARHGAP); subgroup of AH/BAR superfamily
